# serine-type endopeptidase activity

Organism: Caenorhabditis elegans
Source: Gene Ontology annotations
Aspect: molecular function
Evidence codes: IBA biological aspect of ancestor; IDA direct assay; IEA electronic annotation; IMP mutant phenotype; NAS non-traceable author statement

Catalysis of the hydrolysis of internal, alpha-peptide bonds in a polypeptide chain by a catalytic mechanism that involves a catalytic triad consisting of a serine nucleophile that is activated by a proton relay involving an acidic residue (e.g. aspartate or glutamate) and a basic residue (usually histidine).

Genes annotated directly (12):
- aex-5 (Endoprotease aex-5): enables, IMP PMID:16945111; IEA; IBA
- bli-4 (Endoprotease bli-4): enables, NAS PMID:7774813; IEA; IBA
- bli-5 (Kunitz-type protein bli-5): enables, IDA PMID:19716386
- clpp-1 (ATP-dependent Clp protease proteolytic subunit 1, mitochondrial): enables, IDA PMID:17925224; IEA; IBA
- dpf-5 (acylaminoacyl-peptidase): enables, IBA
- dpf-6 (Dipeptidyl peptidase family member 6): enables, IBA
- dpf-7 (Dipeptidyl Peptidase Four (IV) family): enables, IBA
- egl-3 (Neuroendocrine convertase 2): enables, NAS PMID:12657671; IMP PMID:15180830; IMP PMID:16945111; IMP PMID:23665919; 3 more
- kpc-1 (Furin-like protease kpc-1): enables, IMP (has input ins-2; has input daf-28; has input ins-18) PMID:24671950; IMP PMID:26974341; IEA; IBA
- rom-1 (Rhomboid-related protein 1): enables, IEA; IBA
- rom-2 (Inactive rhomboid-related protein 2): enables, IEA; IBA
- rom-5 (rhomboid protease): enables, IEA; IBA

Genes annotated directly: enables, IEA (28):
- eif-2A (Eukaryotic translation initiation factor 2A)
- F19B2.7 (Lon proteolytic domain-containing protein)
- F46F5.5 (Lon proteolytic domain-containing protein)
- immp-1 (Peptidase S26 domain-containing protein)
- immp-2 (Mitochondrial inner membrane protease subunit 2;Peptidase S26 domain-containing protein)
- lido-17 (Lon proteolytic domain-containing protein)
- lonp-1 (Lon protease homolog, mitochondrial)
- lonp-2 (Lon protease homolog 2, peroxisomal)
- R13H4.6 (Lon proteolytic domain-containing protein)
- rom-3 (Peptidase S54 rhomboid domain-containing protein)
- rom-4 (Peptidase S54 rhomboid domain-containing protein;Rhomboid-like protein)
- sec-11 (Signal peptidase complex catalytic subunit SEC11)
- svh-1 (Serine protease svh-1)
- T23G4.2 (Lon proteolytic domain-containing protein)
- tpp-2 (Tripeptidyl-peptidase 2)
- try-1 (Peptidase S1 domain-containing protein)
- try-10 (Peptidase S1 domain-containing protein)
- try-12 (Peptidase S1 domain-containing protein)
- try-14 (Peptidase S1 domain-containing protein)
- try-15 (Peptidase S1 domain-containing protein)
- try-3 (Peptidase S1 domain-containing protein)
- try-4 (Peptidase S1 domain-containing protein)
- try-5 (Trypsin-like protease try-5)
- try-6 (Peptidase S1 domain-containing protein)
- try-7 (Peptidase S1 domain-containing protein)
- try-8 (Peptidase S1 domain-containing protein)
- try-9 (Peptidase S1 domain-containing protein)
- ZK930.6 (Lon proteolytic domain-containing protein)

Identifier: GO:0004252
Parent terms: is a endopeptidase activity; is a serine-type peptidase activity
